# ZNF141 (zinc finger protein 141)

Organism: Homo sapiens
Source: ChEA3 tissue library, muscle
Content: genes co-expressed with the factor in samples of this tissue

Co-expressed genes (300):
ZNF283, BAZ2B, CENPC, ATAD2B, ZNF234, ZNF595, ZNF708, USP34, ZNF430, AGO3, BIRC6, ZNF440, ZNF737, ZBTB37, ZNF43, MDM4, ZNF208, GAPVD1, PHIP, CRLF3, TRMT10B, SANBR, SLC60A2, VPS13C, ZNF808,
ZNF483, ZNF674, ZNF254, ZNF548, MYCBPAP, ZNF264, ZNF791, ANKRD36, KANSL1L, SMG1P7, UBR5, CCDC66, ZNF557, ZNF626, HYCC2, SHPRH, ANKRD12, ZNF8, VPS13B, SGK3, ZNF549, NPAT, ZNF529, SCAF11, ZNF587,
GPATCH2L, ZNF714, BRWD1, PHC3, PCDHGA8, ASH1L, SMG1P5, CHD9, RP11-33B1.1, GDAP2, ZNF431, C2orf92, ZNF44, CPLANE1, LRIG2, RP5-1063M23.3, PTPN7, MGA, BMS1P1, ZNF891, LRCH3, GUSBP2, SLC4A5, ZNF814, BPTF,
AP3B2, MKLN1, ZNF721, HOOK3, NBEAL1, TYW5, ZNF701, ZNF675, ZNF543, PFN1P2, ALMS1, BLTP1, AC073333.1, DENND4C, CATSPERB, MYO9A, ANKRD36B, ZNF570, ZNF615, ANKRD36C, ZBTB35, USP37, MBD5, RP11-9J18.1, PPP6R3,
SCAI, ZNF233, LHFPL5, LA16C-431H6.6, HSPD1P11, ZNF460, ICE2, ARID2, AFG2A, BCLAF3, SMG1P4, ZNF100, RALGAPA1, NOL9, ZNF85, INO80D, ZNF506, AL136097.1, RICTOR, KMT2C, SMG1P1, AKAP9, SSBP2, TET2, ZNF782,
SYNE1, ANKRD17, RP11-1023L17.1, XRN1, LONP2, GTF2IP7, LNPEP, ARL17B, TRAPPC2, DMXL1, PZP, SMAD2, NCOR1, ZNF382, GPALPP1, ERCC6L2, UBR1, TAS2R4, ZNF573, CEP350, THADA, USP49, PIAS2, AC092881.1, ATM,
RAPGEF6, LCN15, TSEN2, SLC25A16, NPM1P8, ZNF292, TOR1AIP2, ZNF383, RP11-526A4.1, CATSPER2, N4BP2L2, EPC1, ZRANB3, LPAL2, KRABD5, ZBTB20, HMBOX1, PIGL, NIPBL, BRAF, APC, ZNF780B, ZNF789, ZNF347, FBXL20,
VTI1A, SMG1, HMGB1P39, DDX6, COX6B2, SCAF8, NHLRC2, TNRC6B, GAN, MPV17L, INTS6, ZNF121, NAA25, BDP1, ZNF429, RSBN1L, ZNF280D, AMD1P4, SEC14L6, DDI2, TRNT1, MDN1, ZNF546, ZNF844, MEFV,
ZNF70, MPHOSPH9, SPIB, F2RL3, CRYBG3, VPS13A, IZUMO1, SMG1P3, ATRX, ATP6V0A2, GABPB2, ZNF486, TRPM7, ICA1L, RP11-252A24.2, LCOR, C6orf163, HAMP, HELZ, NANOG, MOGAT3, ARHGEF12, MON2, ZNF605, WDFY3,
SETX, CEP295, ZBTB25, PHF3, LRRC74B, MORN3, ZNF225, KIN, ZNF555, INPP5B, FADS6, CEP192, HOGA1, SUZ12P1, UTRN, ZNF451, ARFGEF1, IL12RB1, L3MBTL4, DMD, MRPS17P1, ABCC9, RP11-583F2.1, AC016712.1, KIAA0825,
ZNF644, RP11-551L14.4, FNIP1, SMG1P6, POLK, PCDHB11, ARIH1, PIK3C3, USP45, ARHGAP5, ZNF765, ZNF638, ZNF665, NAIP, GK5, CFLAR, TAS2R30, RP11-176H8.1, ZNF417, ZNF91, RP11-347C12.1, AC024560.3, AP006285.1, AP006285.2, OTULIN,
AC156455.2, LY9, CTD-2026D20.3, SHISAL2A, ANKS4B, VPS13D, MTR, MRPL42, ATF7IP, PLEKHA1, DICER1, RPSAP36, UBN2, ANGPT2, ZNF621, MAP3K2, ZNF320, EPB41L4A, SPG11, MED13, DENND6A, CFAP74, TAF1, KMT2E, SENP5
